Relations of Homo sapiens H4C5 in curated interaction databases, through Pathway Commons (part 2 of 3)

H4C5 interacts with HNRNPDL (BioGRID) [PMID 30804502]; HNRNPF (BioGRID) [PMID 30804502]; HNRNPH1 (IntAct/BioGRID) [PMID 24502978, 30804502]; HNRNPH2 (BioGRID) [PMID 30804502]; HNRNPH3 (BioGRID) [PMID 30804502]; HNRNPK (BioGRID) [PMID 30804502]; HNRNPL (BioGRID) [PMID 30804502]; HNRNPM (BioGRID) [PMID 30804502]; HNRNPR (BioGRID) [PMID 30804502, 35831314]; HNRNPU (IntAct/BioGRID) [PMID 24502978, 30804502]; HNRNPUL1 (BioGRID) [PMID 27248496, 30804502]; HNRNPUL2-BSCL2 (BioGRID) [PMID 30804502]; HOMEZ (BioGRID) [PMID 30804502]; HOXA10 (BioGRID) [PMID 30804502]; HOXA11 (BioGRID) [PMID 30804502]; HOXA3 (BioGRID) [PMID 30804502]; HOXC10 (BIND/BioGRID) [PMID 15616580, 30804502]; HOXC11 (BioGRID) [PMID 30804502]; HOXC8 (BIND) [PMID 15616580]; HOXC9 (BioGRID) [PMID 30804502]; HOXD9 (BioGRID) [PMID 30804502]; HP1BP3 (BioGRID) [PMID 30804502]; HPF1 (BioGRID) [PMID 27067600]; HSF1 (BioGRID) [PMID 36339263]; HSP90B1 (BioGRID) [PMID 27248496].
H4C5 interacts with HSPA1A (BioGRID) [PMID 27248496, 30804502]; HSPA1B (BioGRID) [PMID 27248496, 30804502]; HSPA4L (BioGRID) [PMID 27248496]; HSPA5 (BioGRID) [PMID 30804502, 35831314, 36042349]; HSPA6 (BioGRID) [PMID 30804502]; HSPA7 (IntAct/BioGRID) [PMID 27248496, 30021884, 30804502]; HSPA8 (BioGRID) [PMID 27248496, 30804502, 32687490]; HSPA9 (BioGRID) [PMID 30804502]; HSPB1 (BioGRID) [PMID 30804502]; HSPD1 (BioGRID) [PMID 30804502]; HSPH1 (BioGRID) [PMID 22863883, 27248496]; HTATSF1 (BioGRID) [PMID 30804502]; HTT (IntAct) [PMID 32814053]; HULC (BioGRID) [PMID 32572027]; IARS1 (BioGRID) [PMID 27248496]; IFI16 (BioGRID) [PMID 30804502]; IFI6 (BIND) [PMID 15502823]; IFNAR1 (BIND) [PMID 15345777]; IFNGR2 (BIND) [PMID 15345777]; IGFBP3 (BioGRID) [PMID 30725116]; IGFBP6 (BIND) [PMID 15616580]; IGSF3 (IntAct/BioGRID) [PMID 30021884]; IK (BioGRID) [PMID 30804502]; IKBIP (BioGRID) [PMID 30804502]; IL10RB (BIND) [PMID 15345777].
H4C5 interacts with IL12B (IntAct) [PMID 21310195]; IL2 (IntAct) [PMID 23543754]; ILF2 (BioGRID) [PMID 30804502]; ILF3 (BioGRID) [PMID 30804502]; ILVBL (BioGRID) [PMID 30804502]; IMPDH2 (BioGRID) [PMID 34079125]; ING1 (BioGRID) [PMID 30804502]; ING2 (BioGRID) [PMID 30804502]; ING3 (BioGRID) [PMID 30804502]; ING4 (BioGRID) [PMID 30804502]; ING5 (BioGRID) [PMID 30804502]; INIP (BioGRID) [PMID 30804502]; INO80 (IntAct/BioGRID) [PMID 19014934, 27248496, 29643506, 30804502]; INO80B (IntAct) [PMID 29643506]; INO80B-WBP1 (BioGRID) [PMID 30804502]; INO80C (BioGRID) [PMID 30804502]; INO80D (BioGRID) [PMID 30804502]; INO80E (BioGRID) [PMID 30804502]; INTS1 (BioGRID) [PMID 27248496, 30804502]; INTS10 (BioGRID) [PMID 30804502]; INTS11 (BioGRID) [PMID 30804502]; INTS12 (BioGRID) [PMID 30804502]; INTS13 (BioGRID) [PMID 30804502]; INTS14 (BioGRID) [PMID 27248496, 30804502]; INTS2 (BioGRID) [PMID 30804502].
H4C5 interacts with INTS3 (BioGRID) [PMID 30804502]; INTS4 (BioGRID) [PMID 30804502]; INTS5 (BioGRID) [PMID 30804502]; INTS6 (BioGRID) [PMID 30804502]; INTS7 (BioGRID) [PMID 30804502]; INTS9 (BioGRID) [PMID 30804502]; IPO4 (IntAct/BioGRID) [PMID 28514442, 33961781, 35831314]; IPO5 (BioGRID) [PMID 27248496]; IPO8 (BIND) [PMID 15616580]; IPO9 (IntAct) [PMID 24463511]; IQANK1 (IntAct) [PMID 24502978]; ISG20L2 (BioGRID) [PMID 30804502]; ISY1 (BioGRID) [PMID 30804502]; ITFG1 (BioGRID) [PMID 25437307]; ITGA4 (BioGRID) [PMID 22623428]; ITPR3 (BIND/BioGRID) [PMID 15688035, 30804502]; ITSN1 (BIND) [PMID 15345777]; IVL (IntAct) [PMID 26763441]; IWS1 (BioGRID) [PMID 30804502]; JADE1 (BioGRID) [PMID 29382722]; JADE3 (BioGRID) [PMID 30804502]; JAZF1 (BioGRID) [PMID 30804502]; JDP2 (BioGRID) [PMID 30804502]; JMJD1C (BioGRID) [PMID 30804502]; JMJD4 (IntAct) [PMID 24360279].
H4C5 interacts with JMJD6 (BioGRID) [PMID 22863883, 29373688]; JPH2 (IntAct/BioGRID) [PMID 30021884]; JRKL (BioGRID) [PMID 30804502]; JUN (IntAct/BioGRID) [PMID 25609649, 30804502]; JUNB (BioGRID) [PMID 30804502]; JUND (BioGRID) [PMID 30804502]; KANSL1 (BioGRID) [PMID 30804502]; KANSL2 (BioGRID) [PMID 30804502]; KANSL3 (BioGRID) [PMID 30804502]; KARS1 (BioGRID) [PMID 30804502]; KAT14 (BioGRID) [PMID 19103755, 30804502, 30890647]; KAT2A (BioGRID) [PMID 8684459, 14752096, 16096645, 16287840, 18206973, 30804502]; KAT2B (BIND/BioGRID) [PMID 8684459, 10777601, 10891493, 10958685, 11163245, 11818576 and 11 more]; KAT5 (IntAct/BioGRID) [PMID 10966108, 15005629, 16287840, 16844118, 19783983, 20351180 and 8 more]; KAT6A (BioGRID) [PMID 11742995, 17925393, 23431171, 26625199, 30804502, 36180891]; KAT7 (BioGRID) [PMID 15963510, 19393168, 20129055, 26625199, 27248496, 29382722 and 1 more]; KAT8 (BioGRID) [PMID 16227571, 19766566, 23415232, 30804502]; KCNAB1 (BIND) [PMID 15688037]; KCNJ15 (BIND) [PMID 15345777]; KDM1A (BioGRID) [PMID 30804502, 34079125]; KDM1B (BioGRID) [PMID 30804502]; KDM2A (IntAct/BioGRID) [PMID 24981860, 30804502]; KDM2B (BioGRID) [PMID 30804502]; KDM4A (IntAct/BioGRID) [PMID 16415788, 17190600, 22373579]; KDM4B (IntAct) [PMID 22373579].
H4C5 interacts with KDM5A (BioGRID) [PMID 30804502]; KDM6A (BioGRID) [PMID 30804502]; KHDRBS1 (BioGRID) [PMID 30804502]; KIF11 (BioGRID) [PMID 27248496]; KIF14 (BioGRID) [PMID 31586073]; KIF18B (BioGRID) [PMID 27248496, 30804502]; KIF20A (BioGRID) [PMID 30804502, 31586073]; KIF22 (BioGRID) [PMID 30804502]; KIF23 (BioGRID) [PMID 30804502, 31586073]; KIF2C (BioGRID) [PMID 30804502]; KIF3A (IntAct) [PMID 30021884]; KIF4A (BioGRID) [PMID 27248496, 30804502]; KLF13 (BioGRID) [PMID 30804502]; KLF16 (BioGRID) [PMID 30804502]; KLF4 (BioGRID) [PMID 30804502]; KLF5 (BioGRID) [PMID 30804502]; KLHL20 (BioGRID) [PMID 33961781]; KMT2A (BioGRID) [PMID 16878130, 20452361, 27248496, 30804502]; KMT2B (BioGRID) [PMID 30804502]; KMT2C (BioGRID) [PMID 30604749, 30804502, 31127101]; KMT2D (BioGRID) [PMID 30604749, 30804502, 31127101]; KMT5A (IntAct/BioGRID) [PMID 12121615, 15933069, 15933070, 15964846, 18418072, 18512960 and 3 more]; KMT5B (BioGRID) [PMID 15145825]; KMT5C (BioGRID) [PMID 15145825]; KNOP1 (BioGRID) [PMID 30804502].
H4C5 interacts with KPNA2 (BioGRID) [PMID 30804502]; KPNA4 (IntAct) [PMID 22810585]; KPNA5 (IntAct) [PMID 22810585]; KPNB1 (BioGRID) [PMID 30804502]; KRR1 (BioGRID) [PMID 33961781]; KRT17 (BioGRID) [PMID 29859926]; KRT18 (BioGRID) [PMID 27248496, 30804502]; KRT19 (BioGRID) [PMID 27248496]; KRT6B (BIND) [PMID 15616580]; KRT8 (BIND/BioGRID) [PMID 15616580, 27248496]; KRTAP6-3 (BIND) [PMID 15345777]; KTN1 (BioGRID) [PMID 30804502]; L3MBTL1 (IntAct/BioGRID) [PMID 16415788, 17540172, 18026117]; L3MBTL2 (BioGRID) [PMID 20385135, 21596310, 24369422, 30804502]; L3MBTL3 (BioGRID) [PMID 30804502]; LAMA4 (BIND) [PMID 15688035]; LARP1B (IntAct/BioGRID) [PMID 30021884]; LARP7 (BioGRID) [PMID 26725010, 29845934]; LARS1 (BioGRID) [PMID 27248496]; LAS1L (BioGRID) [PMID 30804502]; LATS1 (BioGRID) [PMID 35941108]; LBR (BioGRID) [PMID 22052904, 30804502]; LCA5L (BIND) [PMID 15345777]; LCOR (BioGRID) [PMID 30804502]; LDLR (BioGRID) [PMID 30804502].
H4C5 interacts with LEMD2 (BioGRID) [PMID 30804502]; LEMD3 (BioGRID) [PMID 30804502]; LEO1 (BioGRID) [PMID 30804502]; LGALS9 (BioGRID) [PMID 31995728]; LIG3 (BioGRID) [PMID 27248496, 30804502]; LIN37 (IntAct/BioGRID) [PMID 17531812, 30804502]; LIN52 (BioGRID) [PMID 30804502]; LIN54 (IntAct/BioGRID) [PMID 17531812, 30804502]; LIN9 (BioGRID) [PMID 30804502]; LINC00479 (BIND) [PMID 15345777]; LLPH (BioGRID) [PMID 30804502]; LMNA (BioGRID) [PMID 25948554, 27248496, 30419336, 30804502]; LMNB1 (BioGRID) [PMID 30804502, 35271311]; LMNB2 (BioGRID) [PMID 30804502]; LMO3 (IntAct) [PMID 32814053]; LMO7 (BioGRID) [PMID 30804502]; LOXL2 (BioGRID) [PMID 31409639]; LRBA (BIND) [PMID 15616580]; LRIF1 (BioGRID) [PMID 30804502]; LRPPRC (IntAct/BioGRID) [PMID 24502978, 27248496]; LRRC59 (BioGRID) [PMID 30804502]; LRRK2 (IntAct) [PMID 31046837]; LRWD1 (BioGRID) [PMID 20850016, 27248496, 30804502]; LSM2 (BioGRID) [PMID 30804502]; LSM3 (BioGRID) [PMID 30804502].
H4C5 interacts with LSM4 (BioGRID) [PMID 30804502]; LSM5 (BioGRID) [PMID 30804502]; LSM6 (BioGRID) [PMID 30804502]; LSM7 (BioGRID) [PMID 30804502]; LTF (BIND) [PMID 15688037]; LUC7L (BioGRID) [PMID 30804502]; LUC7L2 (BioGRID) [PMID 30804502]; LUC7L3 (BioGRID) [PMID 30804502]; LUZP4 (BioGRID) [PMID 25662211]; LYAR (BioGRID) [PMID 30804502]; MACO1 (BioGRID) [PMID 30804502]; MACROH2A1 (BIND/IntAct/BioGRID) [PMID 16107708, 24502978, 25417162, 27248496, 33961781]; MACROH2A2 (BioGRID) [PMID 33961781]; MAFF (BioGRID) [PMID 30804502]; MAFG (BioGRID) [PMID 30804502]; MAFK (BioGRID) [PMID 30804502]; MAGOH (IntAct/BioGRID) [PMID 23084401]; MAGOHB (BioGRID) [PMID 30804502]; MAGT1 (BioGRID) [PMID 30804502]; MALAT1 (BioGRID) [PMID 28973437]; MANF (BIND) [PMID 15688037]; MAP1B (BioGRID) [PMID 27248496]; MAP3K1 (IntAct) [PMID 14743216]; MAP3K3 (IntAct) [PMID 14743216]; MAP3K7 (BIND/IntAct) [PMID 14743216, 15688035].
H4C5 interacts with MAP4K4 (BioGRID) [PMID 35271311]; MAP7 (BioGRID) [PMID 30804502]; MAP7D1 (BioGRID) [PMID 30804502]; MAP7D3 (BioGRID) [PMID 30804502]; MAPK1 (BioGRID) [PMID 19847302]; MAPK3 (BioGRID) [PMID 19847302]; MAPKAPK3 (BIND) [PMID 15688037]; MAPT (IntAct) [PMID 35063084]; MARS1 (BIND) [PMID 15616580]; MATR3 (BioGRID) [PMID 30804502]; MAU2 (BioGRID) [PMID 30804502]; MAX (BioGRID) [PMID 30804502]; MAZ (BioGRID) [PMID 30804502]; MBD1 (BioGRID) [PMID 30804502]; MBD2 (BioGRID) [PMID 30804502]; MBD3 (BioGRID) [PMID 30804502]; MBD4 (BioGRID) [PMID 30804502]; MBD5 (BioGRID) [PMID 36180891]; MBD6 (BioGRID) [PMID 36180891]; MBIP (BioGRID) [PMID 30804502]; MBTD1 (IntAct/BioGRID) [PMID 27153538, 30804502]; MCCC1 (BioGRID) [PMID 30804502]; MCCC2 (BioGRID) [PMID 30804502]; MCM10 (BioGRID) [PMID 35271311]; MCM2 (IntAct/DIP/BioGRID) [PMID 19862764, 25963833, 26167883, 27248496, 28514442, 33961781].
H4C5 interacts with MCM3 (IntAct/BioGRID) [PMID 19862764]; MCM4 (IntAct/BioGRID) [PMID 19862764, 27248496, 28514442, 33961781]; MCM5 (IntAct/BioGRID) [PMID 19862764, 25963833]; MCM6 (IntAct/BioGRID) [PMID 19862764, 27248496, 28514442, 33961781]; MCM7 (IntAct/BioGRID) [PMID 19862764, 27248496, 28514442, 33961781]; MCPH1 (BioGRID) [PMID 30804502]; MCRS1 (BioGRID) [PMID 30804502]; MDC1 (BioGRID) [PMID 27248496, 30804502]; MDFI (BIND) [PMID 15688035]; MDM2 (BIND) [PMID 15546622, 15616580]; MDN1 (BioGRID) [PMID 27248496, 30804502]; ME1 (BIND) [PMID 15688035]; MEAF6 (BioGRID) [PMID 30804502]; MECOM (BioGRID) [PMID 23858473, 30804502]; MECP2 (BioGRID) [PMID 21278419, 30804502]; MED1 (BioGRID) [PMID 27248496, 30804502]; MED10 (BioGRID) [PMID 30804502]; MED13 (BIND) [PMID 15616580]; MED17 (BioGRID) [PMID 30804502]; MED29 (BioGRID) [PMID 30804502]; MED4 (BioGRID) [PMID 30804502]; MED6 (BioGRID) [PMID 30804502]; MED9 (BioGRID) [PMID 30804502]; MEN1 (BioGRID) [PMID 14992727, 30804502]; MEPCE (BioGRID) [PMID 29845934].
H4C5 interacts with METAP2 (BIND) [PMID 15616580]; METTL1 (DIP) [PMID 26751069]; METTL14 (IntAct/BioGRID) [PMID 29507755]; METTL3 (IntAct/BioGRID) [PMID 29507755]; MFAP1 (BioGRID) [PMID 30804502]; MGA (BioGRID) [PMID 30804502]; MGMT (BIND/BioGRID) [PMID 15765097, 16226712]; MICALL2 (BioGRID) [PMID 36307841]; MIDEAS (BioGRID) [PMID 30804502]; MIER1 (BioGRID) [PMID 30804502]; MIF (BioGRID) [PMID 27248496]; MIS18A (BIND) [PMID 15345777]; MISP (BioGRID) [PMID 30804502]; MITF (BioGRID) [PMID 30804502]; MKI67 (BioGRID) [PMID 30804502]; MKRN2 (BIND) [PMID 15688037]; MLH1 (BIND) [PMID 15688037]; MLLT1 (BioGRID) [PMID 25921070, 30804502]; MLX (BioGRID) [PMID 30804502]; MLXIP (BioGRID) [PMID 30804502]; MLXIPL (BioGRID) [PMID 30804502]; MME (BIND) [PMID 15688037]; MMS22L (IntAct/BioGRID) [PMID 28514442, 33961781]; MNT (BioGRID) [PMID 30804502]; MOGS (BioGRID) [PMID 30804502].
H4C5 interacts with MORF4L1 (BioGRID) [PMID 30804502]; MORF4L2 (BioGRID) [PMID 30804502]; MOV10 (BioGRID) [PMID 22658674]; MPG (BioGRID) [PMID 30804502]; MPHOSPH8 (BioGRID) [PMID 30804502, 35831314]; MRE11 (BioGRID) [PMID 27248496, 30804502, 32966758]; MRGBP (BioGRID) [PMID 30804502]; MRPS14 (BioGRID) [PMID 33961781]; MSANTD3 (BioGRID) [PMID 30804502]; MSH2 (BioGRID) [PMID 30804502]; MSH3 (BioGRID) [PMID 27248496, 30804502]; MSL1 (BioGRID) [PMID 30804502]; MSL2 (BioGRID) [PMID 21726816, 30804502]; MSL3 (BioGRID) [PMID 16227571, 20943666, 30804502]; MTA1 (IntAct/BioGRID) [PMID 26028330, 30804502]; MTA2 (IntAct/BioGRID) [PMID 21983900, 27248496, 30804502]; MTDH (BioGRID) [PMID 30804502]; MTF1 (BioGRID) [PMID 28416769]; MTF2 (BioGRID) [PMID 30804502]; MTNAP1 (BioGRID) [PMID 30804502]; MTO1 (BIND) [PMID 15688035]; MTREX (BioGRID) [PMID 30804502]; MTUS1 (BIND) [PMID 15765097]; MUS81 (BioGRID) [PMID 30804502]; MVP (BioGRID) [PMID 33961781].
H4C5 interacts with MXD4 (BioGRID) [PMID 30804502]; MXI1 (BioGRID) [PMID 30804502]; MYB (BioGRID) [PMID 29954426]; MYBBP1A (BioGRID) [PMID 27248496, 30804502]; MYBL2 (BioGRID) [PMID 30804502]; MYC (BIND/IntAct/BioGRID) [PMID 15765097, 23079660, 29467282, 30804502, 35013218, 36424410]; MYCN (BioGRID) [PMID 35013218]; MYH10 (BioGRID) [PMID 27248496]; MYH8 (IntAct/BioGRID) [PMID 28514442]; MYH9 (BioGRID) [PMID 30804502]; MYL6 (BioGRID) [PMID 30804502]; MYLK (BIND) [PMID 15765097]; MYLK2 (IntAct/BioGRID) [PMID 31980649]; MYO1E (BioGRID) [PMID 35271311]; MYPOP (BioGRID) [PMID 30804502]; NAA40 (IntAct/DIP/BioGRID) [PMID 25619998, 30804502, 33916271]; NAB2 (BIND) [PMID 15616580]; NAIF1 (BioGRID) [PMID 30804502]; NAP1L1 (IntAct/BioGRID) [PMID 24463511, 24502978, 27248496, 30902546]; NAP1L4 (BioGRID) [PMID 9325046, 27248496]; NAPSA (BioGRID) [PMID 30804502]; NASP (IntAct/BioGRID) [PMID 19862764, 20167597, 28514442, 29104064, 33961781, 34786730 and 1 more]; NAT10 (BioGRID) [PMID 30804502]; NBN (BioGRID) [PMID 30804502]; NCAM2 (BIND) [PMID 15345777].
H4C5 interacts with NCAPD3 (BioGRID) [PMID 30804502]; NCAPH (BioGRID) [PMID 27248496]; NCAPH2 (BioGRID) [PMID 30804502]; NCBP2 (IntAct/BioGRID) [PMID 30804502, 32960270]; NCBP2AS2 (BioGRID) [PMID 30804502]; NCBP3 (IntAct/BioGRID) [PMID 32960270, 34079125]; NCK1 (BioGRID) [PMID 35271311]; NCL (BioGRID) [PMID 30804502, 35831314]; NCLN (BioGRID) [PMID 30804502]; NCOA2 (BioGRID) [PMID 14747462]; NCOA3 (BioGRID) [PMID 11163245, 14747462]; NCOA4 (BIND) [PMID 15870692]; NCOA5 (BioGRID) [PMID 30804502]; NCOA6 (BioGRID) [PMID 30804502]; NCOR1 (BioGRID) [PMID 15832170, 30804502]; NCOR2 (BIND/BioGRID) [PMID 12840002, 15616580, 15832170, 30804502]; NDC1 (BioGRID) [PMID 30804502]; NDN (BioGRID) [PMID 32529326]; NDUFA5 (BioGRID) [PMID 30804502]; NDUFB10 (BioGRID) [PMID 30804502]; NDUFS6 (BioGRID) [PMID 30804502]; NDUFS8 (BioGRID) [PMID 30804502]; NEB (IntAct/BioGRID) [PMID 30021884]; NECAP1 (BioGRID) [PMID 35271311]; NEK1 (BIND) [PMID 15616580].
H4C5 interacts with NEK2 (BioGRID) [PMID 29863498]; NEMP1 (BioGRID) [PMID 30804502]; NFE2L2 (BioGRID) [PMID 30804502]; NFIA (BioGRID) [PMID 30804502]; NFIB (BioGRID) [PMID 30804502]; NFIC (BioGRID) [PMID 30804502]; NFIL3 (BioGRID) [PMID 30804502]; NFIX (BioGRID) [PMID 30804502]; NFKB1 (IntAct) [PMID 25609649]; NFKBIL1 (BioGRID) [PMID 30804502]; NFRKB (BioGRID) [PMID 30804502]; NFX1 (BioGRID) [PMID 17267499]; NFXL1 (BioGRID) [PMID 30804502]; NGDN (BioGRID) [PMID 30804502]; NHP2 (BioGRID) [PMID 30804502]; NIFK (BioGRID) [PMID 30804502]; NINL (BioGRID) [PMID 28718761]; NIP7 (BioGRID) [PMID 30804502]; NIPBL (BioGRID) [PMID 30804502]; NKRF (BioGRID) [PMID 30804502]; NKTR (BioGRID) [PMID 30804502]; NKX2-1 (BioGRID) [PMID 28192407]; NLGN1 (IntAct) [PMID 24502978]; NME2 (BioGRID) [PMID 27248496]; NOC2L (BioGRID) [PMID 16322561, 30804502].
H4C5 interacts with NOL10 (BioGRID) [PMID 30804502]; NOL11 (BioGRID) [PMID 30804502]; NOL7 (BioGRID) [PMID 30804502]; NOL8 (BioGRID) [PMID 30804502]; NOL9 (BioGRID) [PMID 30804502]; NOLC1 (IntAct/BioGRID) [PMID 24502978, 30804502]; NOM1 (BioGRID) [PMID 30804502]; NONO (BioGRID) [PMID 30804502]; NOP10 (BioGRID) [PMID 30804502]; NOP16 (BioGRID) [PMID 30804502]; NOP2 (BioGRID) [PMID 30804502]; NOP56 (BioGRID) [PMID 27248496, 30804502]; NOP58 (BioGRID) [PMID 27248496, 30804502]; NOP9 (BioGRID) [PMID 30804502]; NPAT (IntAct/BioGRID) [PMID 28514442, 33961781]; NPM1 (IntAct/BioGRID) [PMID 16107701, 19862764, 20080577, 24502978, 29104064, 30804502 and 2 more]; NPM3 (BioGRID) [PMID 30804502]; NR2C2 (BioGRID) [PMID 30463901, 30804502]; NR2F1 (BioGRID) [PMID 30804502]; NR3C1 (BioGRID) [PMID 35124280]; NR4A1 (BioGRID) [PMID 30804502]; NRIP1 (BIND) [PMID 15345777]; NSD1 (BioGRID) [PMID 21806967, 24412544, 25494638, 30804502]; NSD2 (BioGRID) [PMID 25494638, 30804502, 31248990]; NSD3 (BioGRID) [PMID 25494638, 30804502].
H4C5 interacts with NSUN5P2 (IntAct) [PMID 24502978]; NTHL1 (BioGRID) [PMID 30804502]; NTRK1 (BIND/BioGRID) [PMID 15870692, 25921289]; NTS (BIND) [PMID 15616580]; NUCKS1 (BioGRID) [PMID 35271311]; NUDCD2 (BioGRID) [PMID 32665550]; NUDT21 (BioGRID) [PMID 30804502]; NUMA1 (BioGRID) [PMID 27248496, 30804502, 35271311]; NUP107 (BioGRID) [PMID 30804502]; NUP133 (BioGRID) [PMID 30804502]; NUP153 (BioGRID) [PMID 27248496, 30804502]; NUP188 (BioGRID) [PMID 30804502]; NUP205 (IntAct) [PMID 24502978]; NUP214 (BioGRID) [PMID 30804502]; NUP43 (BioGRID) [PMID 30804502, 37689310]; NUP50 (BioGRID) [PMID 30804502]; NUP62 (BioGRID) [PMID 30804502]; NUP88 (BioGRID) [PMID 30804502]; NUP93 (BioGRID) [PMID 30804502]; NUP98 (BioGRID) [PMID 30804502]; NUPR1 (BioGRID) [PMID 32780723]; NUSAP1 (BioGRID) [PMID 30804502]; NXF1 (BioGRID) [PMID 22658674, 30804502]; OBSL1 (BioGRID) [PMID 24711643]; OGT (BioGRID) [PMID 30804502].
H4C5 interacts with ONECUT2 (BioGRID) [PMID 30804502]; ORC1 (IntAct/BioGRID) [PMID 22398447, 30804502, 31160578, 34581668]; ORC2 (BioGRID) [PMID 20850016, 30804502]; ORC3 (BioGRID) [PMID 20850016, 27248496, 30804502]; ORC4 (BioGRID) [PMID 20850016]; ORC5 (BioGRID) [PMID 20850016, 30804502]; OSBP (BioGRID) [PMID 22863883]; OSBPL3 (BioGRID) [PMID 30804502]; OSTM1 (BIND) [PMID 15688035]; OTX1 (BioGRID) [PMID 30804502]; OVOL2 (BioGRID) [PMID 35896951]; PABPC1 (BioGRID) [PMID 35831314]; PABPC4 (BioGRID) [PMID 27248496]; PABPN1 (BioGRID) [PMID 30804502]; PADI4 (BIND) [PMID 15345777]; PAF1 (BioGRID) [PMID 30804502]; PAGE5 (BioGRID) [PMID 33961781]; PAGR1 (BioGRID) [PMID 30804502]; PAK1 (BIND/BioGRID) [PMID 15864311]; PAK2 (BioGRID) [PMID 21724829]; PALB2 (BioGRID) [PMID 30804502, 32041954]; PAM16 (BioGRID) [PMID 30804502]; PAN2 (BioGRID) [PMID 23398456]; PARP1 (IntAct/BioGRID) [PMID 19470756, 20525793, 24463511, 27248496, 30804502, 33961781 and 2 more]; PARP10 (BIND/BioGRID) [PMID 15674325].
H4C5 interacts with PARP2 (BioGRID) [PMID 27248496, 30804502, 33961781]; PATZ1 (BioGRID) [PMID 30804502]; PAX6 (BioGRID) [PMID 30804502]; PAXBP1 (BIND/BioGRID) [PMID 15345777, 30804502]; PAXIP1 (BioGRID) [PMID 30804502]; PBK (BIND) [PMID 15765097]; PBRM1 (BioGRID) [PMID 20368734, 27248496, 30804502]; PC (BioGRID) [PMID 30804502]; PCBP1 (BioGRID) [PMID 30804502]; PCBP2 (BioGRID) [PMID 30804502]; PCCA (BioGRID) [PMID 30804502]; PCGF1 (BioGRID) [PMID 30804502]; PCGF6 (BioGRID) [PMID 30804502]; PCNA (DIP/BioGRID) [PMID 26751069, 27248496]; PDCD11 (BioGRID) [PMID 30804502]; PDE10A (BIND) [PMID 15688035]; PDGFC (BIND) [PMID 15616580]; PDS5A (BioGRID) [PMID 27248496, 30804502]; PDS5B (BioGRID) [PMID 27248496]; PELP1 (BioGRID) [PMID 15456770, 30804502]; PENK (BIND) [PMID 15765097]; PES1 (BioGRID) [PMID 27248496]; PEX11B (BioGRID) [PMID 30804502]; PFDN5 (BIND) [PMID 15616580]; PGAM5 (BioGRID) [PMID 30804502].
H4C5 interacts with PGR (BIND) [PMID 15019994]; PHB1 (BioGRID) [PMID 27025967, 30804502]; PHC2 (BioGRID) [PMID 30804502]; PHC3 (BioGRID) [PMID 30804502]; PHF1 (BioGRID) [PMID 29846670]; PHF12 (BioGRID) [PMID 30804502]; PHF14 (BioGRID) [PMID 27248496, 30804502]; PHF2 (BioGRID) [PMID 30804502]; PHF20 (IntAct/BioGRID) [PMID 16415788, 22449972, 30804502]; PHF20L1 (IntAct) [PMID 16415788]; PHF21A (BioGRID) [PMID 30804502]; PHF3 (BioGRID) [PMID 30804502]; PHF5A (BioGRID) [PMID 30804502]; PHF6 (BioGRID) [PMID 27248496]; PHF8 (BioGRID) [PMID 20622853, 30804502]; PHGDH (BioGRID) [PMID 36147463]; PHIP (BioGRID) [PMID 29089422]; PHRF1 (BioGRID) [PMID 30804502]; PIGR (BioGRID) [PMID 34638806]; PIH1D1 (BioGRID) [PMID 28515276]; PINK1 (BioGRID) [PMID 31300519]; PITX1 (BioGRID) [PMID 30804502]; PKD2 (BIND) [PMID 15616580]; PKP3 (BioGRID) [PMID 30804502]; PLEKHA4 (BioGRID) [PMID 31091453].
H4C5 interacts with PLRG1 (BioGRID) [PMID 27248496, 30804502]; PML (BioGRID) [PMID 17239008]; PNISR (BioGRID) [PMID 30804502]; PNKP (BioGRID) [PMID 27248496, 30804502]; PNN (BioGRID) [PMID 30804502]; POGZ (BioGRID) [PMID 27248496, 30804502]; POLA1 (BioGRID) [PMID 30104407]; POLB (BioGRID) [PMID 30804502]; POLDIP3 (BioGRID) [PMID 27248496, 30804502]; POLE3 (BioGRID) [PMID 30804502]; POLR1A (BioGRID) [PMID 27248496]; POLR1C (BioGRID) [PMID 30804502]; POLR1E (BioGRID) [PMID 30804502]; POLR1G (BioGRID) [PMID 30804502]; POLR2A (BioGRID) [PMID 30804502, 35831314]; POLR2B (BioGRID) [PMID 30804502]; POLR2C (BioGRID) [PMID 30804502]; POLR2D (BioGRID) [PMID 30804502, 35271311]; POLR2E (BioGRID) [PMID 30804502]; POLR2F (BioGRID) [PMID 30804502]; POLR2H (BioGRID) [PMID 30804502]; POLR2I (BioGRID) [PMID 30804502]; POLR2K (BioGRID) [PMID 30804502]; POLR2L (BioGRID) [PMID 30804502]; POLR3E (BioGRID) [PMID 30804502].
H4C5 interacts with POM121C (BioGRID) [PMID 30804502]; POP1 (BioGRID) [PMID 27248496, 30804502]; POPDC2 (BIND) [PMID 15688037]; POT1 (BioGRID) [PMID 30804502]; PPAN (BioGRID) [PMID 27248496]; PPHLN1 (BioGRID) [PMID 30804502]; PPIG (BioGRID) [PMID 30804502]; PPIH (BioGRID) [PMID 30804502]; PPIL4 (IntAct) [PMID 30021884]; PPM1G (BioGRID) [PMID 22863883]; PPM1H (IntAct) [PMID 31663853]; PPP1CA (BioGRID) [PMID 30804502]; PPP1CB (BioGRID) [PMID 27248496, 30804502]; PPP1CC (BioGRID) [PMID 30344098, 30804502]; PPP1R10 (BioGRID) [PMID 30804502]; PPP2R1A (BioGRID) [PMID 27248496, 30804502]; PPTC7 (BioGRID) [PMID 33961781]; PQBP1 (BioGRID) [PMID 30804502]; PRAME (IntAct/BioGRID) [PMID 23460923]; PRC1 (BioGRID) [PMID 30804502, 31586073]; PRDM11 (BioGRID) [PMID 30804502]; PRDM13 (IntAct/BioGRID) [PMID 24981860]; PRDM2 (BIND/BioGRID) [PMID 15765097, 30804502]; PRDX3 (BioGRID) [PMID 27248496]; PREB (BioGRID) [PMID 30804502].
H4C5 interacts with PRICKLE4 (BIND) [PMID 15688035]; PRKAB2 (IntAct) [PMID 24625528]; PRKACB (BioGRID) [PMID 34244791]; PRKAR2A (BioGRID) [PMID 27248496]; PRKCA (IntAct) [PMID 32814053]; PRKCB (IntAct/BioGRID) [PMID 31980649]; PRKDC (IntAct/BioGRID) [PMID 24463511, 24502978, 27248496, 30804502]; PRKN (BioGRID) [PMID 24244333, 32929329, 35256949, 35509820]; PRMT1 (IntAct/DIP/BioGRID) [PMID 11387442, 12704081, 15911693, 17043108, 17264152, 17426288 and 5 more]; PRMT3 (BioGRID) [PMID 22863883]; PRMT5 (IntAct/DIP/BioGRID) [PMID 14559996, 15485929, 15670829, 18404153, 20951943, 23071334 and 4 more]; PRMT6 (BioGRID) [PMID 18079182, 23349634]; PRMT7 (BioGRID) [PMID 17048991]; PRMT8 (BioGRID) [PMID 16051612, 17925405]; PRP4K (BioGRID) [PMID 27248496, 30804502]; PRPF19 (BioGRID) [PMID 30804502]; PRPF3 (BioGRID) [PMID 27248496, 30804502]; PRPF31 (BioGRID) [PMID 27248496, 30804502]; PRPF38A (BioGRID) [PMID 30804502]; PRPF4 (BioGRID) [PMID 30804502]; PRPF40A (BioGRID) [PMID 30804502]; PRPF6 (BioGRID) [PMID 27248496, 30804502]; PRPF8 (BioGRID) [PMID 28515276, 30804502]; PRR12 (BioGRID) [PMID 30804502]; PRSS21 (BioGRID) [PMID 30804502].
H4C5 interacts with PSCA (BIND) [PMID 15765097]; PSIP1 (BioGRID) [PMID 30804502]; PSME4 (IntAct/BioGRID) [PMID 23706739, 32447347]; PSMG1 (BIND) [PMID 15345777]; PTBP1 (BioGRID) [PMID 30804502]; PTCD3 (BioGRID) [PMID 35831314]; PTPN13 (BIND) [PMID 15616580]; PTPN6 (BioGRID) [PMID 35938192]; PTPRF (IntAct/BioGRID) [PMID 30021884]; PTPRG (BIND) [PMID 15688037]; PTRH2 (BioGRID) [PMID 30804502]; PURA (BioGRID) [PMID 27248496]; PURB (BioGRID) [PMID 27248496]; PVT1 (BIND) [PMID 15765097]; PWP2 (IntAct) [PMID 24502978]; PWWP2A (BioGRID) [PMID 30804502]; PXK (BIND) [PMID 15688037]; PXN (BIND) [PMID 15163412]; PYHIN1 (IntAct/BioGRID) [PMID 25665578]; QARS1 (BioGRID) [PMID 27248496]; QSER1 (BioGRID) [PMID 30804502]; RAB1A (IntAct) [PMID 24502978]; RAB3B (BioGRID) [PMID 34079125]; RABL3 (BioGRID) [PMID 30804502]; RACGAP1 (BioGRID) [PMID 27248496, 30804502].
H4C5 interacts with RACK1 (BioGRID) [PMID 20410295]; RAD18 (BioGRID) [PMID 30804502, 31076518]; RAD21 (BioGRID) [PMID 22145905, 27248496, 30804502]; RAD23A (BioGRID) [PMID 32209475]; RAD23B (BioGRID) [PMID 27248496, 30804502]; RAD50 (BioGRID) [PMID 30804502]; RAD51B (BIND/IntAct) [PMID 14595808]; RAE1 (BioGRID) [PMID 30804502]; RAG1 (BioGRID) [PMID 20122409]; RAI1 (BioGRID) [PMID 27248496, 30804502]; RALBP1 (IntAct/BioGRID) [PMID 31980649]; RALY (IntAct/BioGRID) [PMID 24502978, 30804502]; RALYL (IntAct) [PMID 24502978]; RAN (IntAct/BioGRID) [PMID 30021884, 30804502]; RANBP2 (BioGRID) [PMID 27248496, 30804502]; RANGAP1 (BioGRID) [PMID 27248496, 30804502]; RAPGEF2 (BioGRID) [PMID 25332235]; RARA (BioGRID) [PMID 16107701, 20080577, 29104064, 30804502, 34079125, 35831314]; RARB (BIND) [PMID 15688037]; RASAL1 (BIND) [PMID 15616580]; RAVER1 (BioGRID) [PMID 30804502]; RB1 (IntAct/BioGRID) [PMID 19249677]; RBBP4 (BIND/IntAct/BioGRID) [PMID 8858152, 9427644, 12628926, 19862764, 23178455, 24920672 and 7 more]; RBBP5 (BioGRID) [PMID 27248496, 30804502]; RBBP6 (BioGRID) [PMID 30804502].
H4C5 interacts with RBBP7 (IntAct/DIP/BioGRID) [PMID 9427644, 18571423, 19862764, 20953179, 28514442, 29104064 and 2 more]; RBBP8 (BioGRID) [PMID 31636387]; RBFOX2 (BioGRID) [PMID 30804502]; RBM10 (BioGRID) [PMID 27248496, 30804502]; RBM14 (BioGRID) [PMID 30804502]; RBM15 (BioGRID) [PMID 30804502]; RBM15B (BioGRID) [PMID 30804502]; RBM17 (BioGRID) [PMID 30804502]; RBM22 (BioGRID) [PMID 30804502]; RBM25 (BioGRID) [PMID 30804502]; RBM27 (BioGRID) [PMID 30804502]; RBM28 (BioGRID) [PMID 30804502]; RBM3 (BioGRID) [PMID 30804502]; RBM39 (BioGRID) [PMID 28302793, 30804502]; RBM4 (BioGRID) [PMID 30804502]; RBM42 (BioGRID) [PMID 30804502]; RBM45 (IntAct/BioGRID) [PMID 26979993]; RBM5 (BioGRID) [PMID 30804502]; RBM7 (BioGRID) [PMID 30804502]; RBM8A (BioGRID) [PMID 30804502]; RBMS3 (BIND) [PMID 15688037]; RBMX (BioGRID) [PMID 30804502]; RBMX2 (BioGRID) [PMID 30804502]; RBPJ (BioGRID) [PMID 30804502]; RBSN (BIND) [PMID 15688037].
H4C5 interacts with RBX1 (BioGRID) [PMID 22863883, 30349055, 30804502]; RC3H1 (BioGRID) [PMID 30209976]; RC3H2 (BioGRID) [PMID 30209976]; RCC1 (IntAct/BioGRID) [PMID 20347844, 30021884, 30804502]; RCC2 (BioGRID) [PMID 30804502]; RCHY1 (BioGRID) [PMID 34091597]; RCOR1 (BioGRID) [PMID 30804502]; RCOR3 (BioGRID) [PMID 30804502]; RECQL4 (BioGRID) [PMID 29229926]; RECQL5 (BioGRID) [PMID 30804502]; REEP4 (BioGRID) [PMID 30804502]; REEP5 (BioGRID) [PMID 34079125]; REST (BioGRID) [PMID 27976729, 30804502]; RFC1 (BIND/BioGRID) [PMID 15616580, 27248496, 30804502]; RFC2 (BioGRID) [PMID 27248496, 30804502]; RFC3 (BioGRID) [PMID 27248496, 30804502]; RFC4 (BioGRID) [PMID 27248496, 30804502]; RFC5 (BioGRID) [PMID 27248496, 30804502]; RFWD3 (BioGRID) [PMID 30804502]; RFX5 (BioGRID) [PMID 30804502]; RFX7 (BioGRID) [PMID 30804502]; RFXANK (BioGRID) [PMID 30804502]; RFXAP (BioGRID) [PMID 30804502]; RGPD3 (BioGRID) [PMID 30804502]; RIC1 (IntAct) [PMID 24502978].
H4C5 interacts with RIF1 (BioGRID) [PMID 27248496, 30804502]; RIGI (BioGRID) [PMID 32513696]; RIN3 (IntAct/BioGRID) [PMID 32552912]; RING1 (BioGRID) [PMID 30804502]; RIOK1 (BIND/BioGRID) [PMID 15688035, 21081503]; RMI1 (BioGRID) [PMID 30804502]; RMI2 (BioGRID) [PMID 30804502]; RNF113A (BioGRID) [PMID 35819319]; RNF123 (BioGRID) [PMID 29676528]; RNF168 (BioGRID) [PMID 30804502]; RNF169 (BioGRID) [PMID 30804502]; RNF2 (BioGRID) [PMID 21596310, 24457600, 30804502]; RNF20 (BioGRID) [PMID 21443952, 30804502]; RNF208 (BioGRID) [PMID 31862882]; RNF4 (BioGRID) [PMID 29180619, 32521226]; RNF40 (BioGRID) [PMID 30804502]; RNF8 (BioGRID) [PMID 35831895]; RNGTT (BIND) [PMID 15688035]; RNLS (IntAct) [PMID 30456273]; RNPS1 (BioGRID) [PMID 30804502]; RO60 (BioGRID) [PMID 22863883]; RPA1 (BioGRID) [PMID 27248496, 30804502]; RPA2 (BioGRID) [PMID 27248496, 30804502]; RPA3 (BioGRID) [PMID 27248496, 30804502]; RPL10 (BioGRID) [PMID 30804502].